Mycobacterium tuberculosis H37Rv: curated Gene Ontology annotations (part 6 of 12)
Source: UniProt-GOA
Evidence codes: EXP inferred from experiment; HDA high-throughput direct assay; HEP high-throughput expression pattern; IC inferred by curator; IDA direct assay; IEP expression pattern; IGC genomic context; IGI genetic interaction; IMP mutant phenotype; IPI physical interaction; ISS sequence or structural similarity; NAS non-traceable author statement; TAS traceable author statement

protein serine/threonine phosphatase activity (molecular function, GO:0004722)
- Rv1364c: enables, EXP PMID:30642988; enables, EXP PMID:19700407
- pstP: enables, EXP PMID:15967413; enables, EXP PMID:12950916; enables, IDA PMID:14575702
- serB2: enables, IDA PMID:26984196
- ptpB: enables, EXP PMID:17584180

protein tag activity (molecular function, GO:0031386)
- pup: enables, IDA PMID:20203624; enables, IDA PMID:18832610

protein tyrosine kinase activity (molecular function, GO:0004713)
- ptkA: enables, EXP PMID:22888002; enables, EXP PMID:29724125; enables, EXP PMID:29317718

protein tyrosine phosphatase activity (molecular function, GO:0004725)
- ptpA: enables, IDA PMID:10986245; enables, IDA PMID:12066895; enables, EXP PMID:17975835
- ptpB: enables, EXP PMID:16271885; enables, EXP PMID:10986245; enables, EXP PMID:17584180

protein-N-terminal amino-acid acetyltransferase activity (molecular function, GO:0004596)
- rimI: enables, IDA PMID:27353550

protein-N-terminal-alanine acetyltransferase activity (molecular function, GO:0008999)
- rimI: enables, EXP PMID:27353550

protein-disulfide reductase [NAD(P)H] activity (molecular function, GO:0047134)
- whiB4: enables, IDA PMID:17302817
- whiB1: enables, IDA PMID:17157031

protein-disulfide reductase activity (molecular function, GO:0015035)
- trxA: enables, IDA PMID:18723612; enables, IDA PMID:19737561
- whiB3: enables, IDA PMID:18550384
- whiB1: enables, IDA PMID:19121228
- trxB: enables, IDA PMID:19737561
- mpt53: NOT enables, IDA PMID:10089161

protein-lysine-acetyltransferase activity (molecular function, GO:0061733)
- Rv3423.1: enables, EXP PMID:26476134
- Rv2170: enables, EXP PMID:28250431
- Rv0802c (Acetyl- and succinyl-CoA transferase Rv0802c): enables, ISS
- eis: enables, EXP PMID:22547814

protein-succinyllysine desuccinylase activity (molecular function, GO:0036055)
- cobB: enables, EXP PMID:19747094

purine-nucleoside phosphorylase activity (molecular function, GO:0004731)
- punA (Purine nucleoside phosphorylase): enables, IDA PMID:19416718

pyridoxal phosphate binding (molecular function, GO:0030170)
- Rv1155: enables, IDA PMID:16239726
- thrC: enables, IDA PMID:18621388
- alr: enables, IDA PMID:15683232
- cysK1: enables, IDA PMID:17567578
- cds1: enables, IDA PMID:34439535
- glyA2: enables, IDA PMID:12913008
- lysA: enables, IDA PMID:12637582
- ilvE: enables, IDA PMID:19923721
- cysM: enables, IDA PMID:18799456
- glyA1: enables, IDA PMID:12913008
- cysK2: enables, IDA PMID:25022854

pyridoxamine phosphate oxidase activity (molecular function, GO:0004733)
- pdxH: NOT enables, IDA PMID:22110704

pyrroline-5-carboxylate reductase activity (molecular function, GO:0004735)
- proC: enables, IDA PMID:16199181

pyruvate dehydrogenase (acetyl-transferring) activity (molecular function, GO:0004739)
- aceE: enables, IDA PMID:16045627
- bkdC (Dihydrolipoyllysine-residue acyltransferase component of branched-chain alpha-ketoacid dehydrogenase complex): NOT enables, IDA PMID:16045627
- bkdB: NOT enables, IDA PMID:16045627
- bkdA: NOT enables, IDA PMID:16045627

quinolinate synthetase A activity (molecular function, GO:0008987)
- nadA: enables, IDA PMID:18803397

rRNA methyltransferase activity (molecular function, GO:0008649)
- tlyA (16S/23S rRNA (cytidine-2'-O)-methyltransferase TlyA): enables, IDA PMID:20854656

receptor ligand activity (molecular function, GO:0048018)
- lprA (Lipoprotein LprA): enables, IDA PMID:16785538

riboflavin synthase activity (molecular function, GO:0004746)
- ribE (Riboflavin synthase): enables, IDA PMID:19545132

ribonuclease inhibitor activity (molecular function, GO:0008428)
- topA: enables, IDA (has input UniProtKB:P9WII5) PMID:20724443

ribonucleoside-diphosphate reductase activity, thioredoxin disulfide as acceptor (molecular function, GO:0004748)
- nrdE: enables, IDA PMID:7961427

ribonucleotide binding (molecular function, GO:0032553)
- ligD: enables, IDA PMID:21255731

ribose phosphate diphosphokinase activity (molecular function, GO:0004749)
- prs: enables, IDA PMID:21045009; enables, IDA PMID:21085589; enables, EXP PMID:22745722

ribose-5-phosphate isomerase activity (molecular function, GO:0004751)
- rpiB: enables, IDA PMID:14687575; enables, EXP PMID:18640127

sequence-specific DNA binding (molecular function, GO:0043565)
- clgR: enables, IDA PMID:20661284

serine-type D-Ala-D-Ala carboxypeptidase activity (molecular function, GO:0009002)
- ponA2: enables, ISS
- pbpA: enables, IMP PMID:29530985
- ponA1: enables, ISS

serine-type endopeptidase activity (molecular function, GO:0004252)
- mycP1 (Mycosin-1): enables, IDA PMID:20227664

serine-type peptidase activity (molecular function, GO:0008236)
- pepD (Serine protease PepD): enables, IDA PMID:18479146; enables, IMP PMID:20061478

shikimate 3-dehydrogenase (NADP+) activity (molecular function, GO:0004764)
- aroE (Probable shikimate 5-dehydrogenase AroE (5-dehydroshikimate reductase)): enables, IDA PMID:16202245

shikimate kinase activity (molecular function, GO:0004765)
- aroK: enables, IDA PMID:11483005; enables, EXP PMID:17020768

short-chain carboxylesterase activity (molecular function, GO:0034338)
- cut7: enables, IDA PMID:19225166
- nlhH: enables, IDA PMID:15373841

short-chain fatty acyl-CoA dehydrogenase activity (molecular function, GO:0016937)
- fadE5: enables, EXP PMID:32601219

siderophore-iron transmembrane transporter activity (molecular function, GO:0015343)
- irtA: enables, IDA PMID:18461140
- irtB (Mycobactin import ATP-binding/permease protein IrtB): enables, IDA PMID:18461140

sigma factor activity (molecular function, GO:0016987)
- sigJ (ECF RNA polymerase sigma factor SigJ): enables, IDA PMID:18248429
- sigA: enables, IDA PMID:12900024
- sigL: enables, IDA PMID:16552079
- sigB: enables, IGI PMID:17993538
- sigD (ECF RNA polymerase sigma factor SigD): enables, IMP PMID:15659067
- sigE: enables, IDA PMID:9139909
- sigF: enables, IGI PMID:17993538

sigma factor antagonist activity (molecular function, GO:0016989)
- rskA: enables, IDA PMID:17064366
- rslA: enables, IDA PMID:16199577; enables, IDA PMID:16552079
- rshA: enables, IDA PMID:10200974; enables, IDA PMID:16298337
- rsbW: enables, IDA PMID:19130906; enables, IPI PMID:12354223

single-stranded DNA 3'-5' DNA exonuclease activity (molecular function, GO:0008310)
- ligD: enables, IDA PMID:15499016

single-stranded DNA binding (molecular function, GO:0003697)
- recA: enables, IDA PMID:8639660
- nei1: enables, IDA PMID:20031487
- ssb: enables, IDA PMID:10491108
- groEL1 (Chaperonin GroEL 1): enables, IDA PMID:19528065

sirohydrochlorin ferrochelatase activity (molecular function, GO:0051266)
- che1 (Ferrochelatase Che1): enables, IMP PMID:17644602

small molecule binding (molecular function, GO:0036094)
- Rv1211: enables, EXP (has input ChEBI:45951) PMID:35468422; enables, IPI with ChEBI:45951 PMID:35468422

sn-glycerol 1-phosphatase activity (molecular function, GO:0000121)
- Rv1692: enables, IDA PMID:23801751

sodium ion binding (molecular function, GO:0031402)
- dapD: enables, IDA PMID:19394346

sphingomyelin phosphodiesterase activity (molecular function, GO:0004767)
- plcB: enables, EXP PMID:8757862
- plcA: enables, EXP PMID:8757862
- spmT: enables, EXP PMID:26036301

steroid Delta-isomerase activity (molecular function, GO:0004769)
- Rv1106c: enables, IDA PMID:17630785

steroid hydroxylase activity (molecular function, GO:0008395)
- cyp125: enables, IDA PMID:19846551

sterol 14-demethylase activity (molecular function, GO:0008398)
- cyp51: enables, IDA PMID:10430874; enables, IDA PMID:16819841

succinate dehydrogenase (quinone) activity (molecular function, GO:0008177)
- frdA (Fumarate reductase flavoprotein subunit): enables, ISS
- frdB (Fumarate reductase iron-sulfur subunit): enables, ISS

succinate-semialdehyde dehydrogenase [NAD(P)+] activity (molecular function, GO:0009013)
- gabD2 (Putative succinate-semialdehyde dehydrogenase [NADP(+)] 2): enables, IDA PMID:16027371
- gabD1 (Succinate-semialdehyde dehydrogenase [NADP(+)] 1): enables, IDA PMID:16027371

succinyl-CoA binding (molecular function, GO:0120226)
- dapD: enables, IDA PMID:19394346

sulfite reductase (ferredoxin) activity (molecular function, GO:0050311)
- sir: enables, IDA PMID:15917234; enables, IDA PMID:17644602

sulfotransferase activity (molecular function, GO:0008146)
- stf3 (Omega-hydroxy-beta-dihydromenaquinone-9 sulfotransferase Stf3): enables, IMP PMID:16537518
- moeZ (Probable adenylyltransferase/sulfurtransferase MoeZ): enables, IDA PMID:16104727
- stf0: enables, IDA PMID:15258569
- Rv1373 (Glycolipid sulfotransferase Rv1373): enables, IDA PMID:11882713

supercoiled DNA binding (molecular function, GO:0097100)
- hupB: enables, IDA PMID:20824060

superoxide dismutase activity (molecular function, GO:0004784)
- sodB: enables, IDA PMID:1904126; enables, EXP PMID:9933629
- sodC: enables, IDA PMID:9849904

tRNA (adenine(58)-N1)-methyltransferase activity (molecular function, GO:0160107)
- trmI (tRNA (adenine(58)-N(1))-methyltransferase TrmI): enables, IDA PMID:14960715

tRNA dihydrouridine synthase activity (molecular function, GO:0017150)
- dus (Probable tRNA-dihydrouridine synthase): enables, ISS

tagatose-6-phosphate kinase activity (molecular function, GO:0009024)
- pfkB: enables, EXP PMID:33540748
- pfkA: enables, EXP PMID:33540748

testosterone dehydrogenase (NAD+) activity (molecular function, GO:0047035)
- Rv1106c: enables, IDA PMID:17630785

tetrahydrofolylpolyglutamate synthase activity (molecular function, GO:0004326)
- folC: enables, ISS

thiamine binding (molecular function, GO:0030975)
- dxs: enables, IDA PMID:12499403

thiamine pyrophosphate binding (molecular function, GO:0030976)
- ilvG: enables, IDA PMID:20884690
- ilvB1: enables, IDA PMID:16111681

thioredoxin-dependent peroxiredoxin activity (molecular function, GO:0140824)
- tpx: enables, EXP PMID:14871480
- bcpB (Putative peroxiredoxin Rv1608c): enables, ISS
- bcp (Putative peroxiredoxin Rv2521): enables, ISS

thioredoxin-disulfide reductase (NADPH) activity (molecular function, GO:0004791)
- trxB: enables, IDA PMID:14871480; enables, IDA PMID:16301794

threonine synthase activity (molecular function, GO:0004795)
- thrC: enables, IDA PMID:18621388

threonine-type endopeptidase activity (molecular function, GO:0004298)
- prcB: enables, IDA PMID:16468985; enables, IMP PMID:19759536
- prcA: enables, IDA PMID:16468985; enables, IMP PMID:19759536

thymidylate synthase (FAD) activity (molecular function, GO:0050797)
- thyX: enables, IDA PMID:16139296; enables, EXP PMID:18493582

thymidylate synthase activity (molecular function, GO:0004799)
- thyA (Thymidylate synthase ThyA): enables, IDA PMID:18493582
- thyX: enables, IDA PMID:18493582

toxic substance binding (molecular function, GO:0015643)
- vapB5 (Putative antitoxin VapB5): enables, IDA PMID:18952600

toxin sequestering activity (molecular function, GO:0097351)
- mazE6: enables, IPI with UniProtKB:P9WII3 PMID:19016878
- relB: enables, IPI with UniProtKB:O50461 PMID:19114484; enables, IPI with UniProtKB:O33348 PMID:20498855; enables, IPI with UniProtKB:O50461 PMID:20498855
- mazE3 (Antitoxin MazE3): enables, IPI with UniProtKB:P9WIH9 PMID:19016878
- vapC4 (Ribonuclease VapC4): enables, IPI with UniProtKB:P9WF21 PMID:19016878
- parD2 (Antitoxin ParD2): enables, IPI with UniProtKB:P9WHG5 PMID:19016878
- vapB2 (Antitoxin VapB2): enables, IDA PMID:20011113
- higA1 (Antitoxin HigA1): enables, IPI with UniProtKB:P9WJA5 PMID:19016878
- mazE9: enables, IPI with UniProtKB:P71650 PMID:19016878; enables, IPI with UniProtKB:P71650 PMID:20876537
- vapB4 (Antitoxin VapB4): enables, IPI with UniProtKB:O07783 PMID:19016878
- parD1 (Antitoxin ParD1): enables, IPI with UniProtKB:P9WHG7 PMID:19016878
- vapB20: enables, IPI with UniProtKB:P95004 PMID:19016878
- relF: enables, IPI with UniProtKB:O33348 PMID:19114484; enables, IPI with UniProtKB:O33348 PMID:20498855; enables, IPI with UniProtKB:O50461 PMID:20498855
- vapB11 (Antitoxin VapB11): enables, IPI with UniProtKB:P9WFA5 PMID:19016878

trans-2-enoyl-CoA reductase (NADH) activity (molecular function, GO:0050343)
- inhA: enables, EXP PMID:20864541; enables, EXP PMID:21143326; enables, EXP PMID:10521269

transcription cis-regulatory region binding (molecular function, GO:0000976)
- hspR: enables, IDA PMID:18227252
- ricR: enables, IMP PMID:21166899; enables, EXP PMID:21166899
- csoR: enables, EXP PMID:17143269
- hupB: enables, IPI with RefSeq:NC_000962.3 PMID:24858079
- zur: enables, IPI with RefSeq:NC_000962.3 PMID:17098899

transferase activity (molecular function, GO:0016740)
- glfT2: enables, IDA PMID:18055597
- papA5: enables, TAS
- glfT1: enables, IDA PMID:18248822
- cysK2: enables, IDA PMID:25022854

transferase activity, transferring sulphur-containing groups (molecular function, GO:0016782)
- moeZ: enables, TAS

translation termination factor activity (molecular function, GO:0008079)
- frr (Ribosome-recycling factor): enables, IDA PMID:11387230

transmembrane protein transporter activity (molecular function, GO:0008320)
- secA2: enables, TAS

transmembrane transporter activity (molecular function, GO:0022857)
- spmT: enables, IDA PMID:26036301
- mmr: enables, IDA PMID:11574548

trehalase activity (molecular function, GO:0015927)
- Rv2402: enables, IDA PMID:17319935

trehalose transmembrane transporter activity (molecular function, GO:0015574)
- lpqY: enables, IMP PMID:21118978
- sugC: enables, IDA PMID:32092417; enables, IMP PMID:21118978
- PPE51: enables, IMP PMID:35136132

trehalose-phosphatase activity (molecular function, GO:0004805)
- otsB: enables, IDA PMID:15708675; enables, IMP PMID:15703182
- Rv2006 (Uncharacterized glycosyl hydrolase Rv2006): NOT enables, IDA PMID:15708675
- sapM: enables, IDA PMID:11073936

triacylglycerol lipase activity (molecular function, GO:0004806)
- lipL: enables, IDA PMID:16354661
- lipG (AB hydrolase-1 domain-containing protein): enables, IDA PMID:16354661
- mbtJ (Alpha/beta hydrolase fold-3 domain-containing protein): enables, IDA PMID:16354661
- lipF: enables, IDA PMID:15939293
- PE11: enables, IDA PMID:16354661
- lipY: enables, IDA PMID:16354661
- lipC: enables, IDA PMID:16354661

triose-phosphate isomerase activity (molecular function, GO:0004807)
- tpiA: enables, IDA PMID:16978361; enables, EXP PMID:22120738

tryptophan synthase activity (molecular function, GO:0004834)
- trpB (Tryptophan synthase beta chain): enables, IDA PMID:19430702

ubiquitin binding (molecular function, GO:0043130)
- ptpB: enables, IDA (has input UniProtKB:P0CG47) PMID:36227980

ubiquitin-like protein reader activity (molecular function, GO:0140035)
- mpa: enables, IDA PMID:18832610; enables, IDA PMID:19448618; enables, IPI with UniProtKB:P9WHN5 PMID:20203624

ubiquitin-like protein transferase activity (molecular function, GO:0019787)
- pafA: enables, IDA PMID:20355727; enables, IDA PMID:19448618

uracil DNA N-glycosylase activity (molecular function, GO:0004844)
- ndkA: NOT enables, IDA PMID:15380104
- nei1: enables, IDA PMID:20031487
- ung (Uracil-DNA glycosylase): enables, IDA PMID:12855717
- udgB: enables, IDA PMID:17588829

urease activity (molecular function, GO:0009039)
- ureB: enables, IDA PMID:7559354
- ureA: enables, IDA PMID:7559354
- ureC: enables, IDA PMID:7559354

uridylyltransferase activity (molecular function, GO:0070569)
- glmU: enables, IDA PMID:18573680

zinc ion binding (molecular function, GO:0008270)
- mec: enables, IDA PMID:16104727
- mtcA1: enables, IDA PMID:15753099
- mymT: enables, IDA PMID:18724363
- cdd: enables, IDA PMID:20035876
- mtcA2: enables, IDA PMID:15753099; enables, IDA PMID:16321983
- ideR: enables, IDA PMID:7591059; enables, IDA PMID:9887269
- ispD: enables, IDA PMID:17921290
- ino1: enables, IDA PMID:12005437
- rslA: enables, IDA PMID:20184899
- aroB: enables, IDA PMID:20978656
- fba: enables, IDA PMID:15294302
- mshB: enables, IDA PMID:12958317
- mca: enables, IDA PMID:14556638
- zur: enables, IDA PMID:17213192
- gmhB: enables, ISS
- leuA: enables, IDA PMID:15159544
- icd-1: enables, IDA PMID:16194279

zymogen binding (molecular function, GO:0035375)
- prcB: enables, IPI with UniProtKB:P00747 PMID:17849409
- glnA1: enables, IPI with UniProtKB:P00747 PMID:17849409
- mpt64 (Immunogenic protein MPT64): enables, IPI with UniProtKB:P00747 PMID:17849409
- fbpB: enables, IPI with UniProtKB:P00747 PMID:17849409
- ahcY: enables, IPI with UniProtKB:P00747 PMID:17849409
- tuf: enables, IPI with UniProtKB:P00747 PMID:17849409
- dnaK: enables, IPI with UniProtKB:P00747 PMID:17849409
- icl: enables, IPI with UniProtKB:P00747 PMID:17849409
- lpdC: enables, IPI with UniProtKB:P00747 PMID:17849409
- fba: enables, IPI with UniProtKB:P00747 PMID:17849409
- fbpA: enables, IPI with UniProtKB:P00747 PMID:17849409
- mpt51: enables, IPI with UniProtKB:P00747 PMID:17849409
- metK (S-adenosylmethionine synthase): enables, IPI with UniProtKB:P00747 PMID:17849409
- fbpC: enables, IPI with UniProtKB:P00747 PMID:17849409
- groES: enables, IPI with UniProtKB:P00747 PMID:17849409

ATP-binding cassette (ABC) transporter complex (cellular component, GO:0043190)
- lpqY: part of, IMP PMID:21118978

ATP-binding cassette (ABC) transporter complex, transmembrane substrate-binding subunit-containing (cellular component, GO:0035796)
- sugC: part of, IC PMID:32092417; part of, IMP PMID:21118978

DNA helicase complex (cellular component, GO:0033202)
- mku: part of, IDA PMID:17376770
- uvrD1: part of, IDA PMID:17376770

acetyl-CoA carboxylase complex (cellular component, GO:0009317)
- accE5: part of, IDA PMID:16354663
- accD4: part of, IDA PMID:16354663; part of, IMP PMID:15632194
- accD5: part of, IDA PMID:16354663
- accD6: part of, IDA PMID:17114269
- accA3: part of, IDA PMID:16354663; part of, IDA PMID:17114269

bacterial extracellular vesicle (cellular component, GO:0097691)
- lpqH: located in, IDA PMID:21364279
- dnaK: located in, IDA PMID:21364279
- lprG: located in, IDA PMID:21364279

bacterial nucleoid (cellular component, GO:0043590)
- parA: located in, IDA PMID:20006309
- Rv1708 (Uncharacterized protein Rv1708): located in, IDA PMID:20006309
- Rv3213c (AAA domain-containing protein): located in, IDA PMID:20006309
- groEL1: located in, IDA PMID:19528065

capsule (cellular component, GO:0042603)
- dnaK: located in, IDA PMID:19470749
- groEL2: located in, IDA PMID:19470749
- glcB: located in, IDA PMID:16677310

cell envelope (cellular component, GO:0030313)
- hip1: located in, EXP PMID:18172199
- PE5 (PE family immunomodulator PE5): located in, EXP PMID:23284742
- Rv0805: located in, EXP PMID:24970891
- PE15 (PE family immunomodulator PE15): located in, EXP PMID:23284742
- fgd2 (F420-dependent hydroxymycolic acid dehydrogenase): located in, EXP PMID:23110042

cell envelope Sec protein transport complex (cellular component, GO:0031522)
- secA1: part of, IDA PMID:12076803

cell outer membrane (cellular component, GO:0009279)
- arfA: located in, IDA PMID:18439872
- PE_PGRS3 (PE-PGRS family protein PE_PGRS3): located in, EXP PMID:33757409
- mctB: located in, IDA PMID:18439872; located in, IMP PMID:18434314
- Rv1973 (Outer membrane protein Rv1973): located in, IDA PMID:18439872
- PE_PGRS33: located in, EXP PMID:18028308
- PPE51: located in, IDA PMID:32139546
- spmT: located in, IDA PMID:26036301
- cpnT: located in, EXP PMID:24753609

cell pole (cellular component, GO:0060187)
- parB (Probable chromosome-partitioning protein ParB): located in, IDA PMID:20006309
- wag31: located in, IDA PMID:18310019

cell septum (cellular component, GO:0030428)
- mmpL3: located in, ISS

cell surface (cellular component, GO:0009986)
- PPE57 (PPE family protein PPE57): located in, EXP PMID:25586105
- lppN (Putative lipoprotein LppN): located in, EXP PMID:25041568
- PE_PGRS16 (PE-PGRS family protein PE_PGRS16): located in, EXP PMID:18957600
- hbhA: located in, IDA PMID:9064359
- PE_PGRS3: located in, EXP PMID:30192424; located in, EXP PMID:33757409
- PE5: located in, EXP PMID:23284742
- lpqH: located in, EXP PMID:25041568; located in, EXP PMID:25359607
- PE_PGRS30 (PE-PGRS family protein PE_PGRS30): located in, EXP PMID:25390359; located in, EXP PMID:24530527
- PE_PGRS8 (PE-PGRS family protein PE_PGRS8): located in, EXP PMID:27483162
- lppC (Putative lipoprotein LppC): located in, EXP PMID:25041568
- lppX: located in, EXP PMID:10678905
- PE_PGRS26 (PE-PGRS family protein PE_PGRS26): located in, EXP PMID:18957600
- pecA (PE cleavage protein A): located in, ISS
- PPE44 (PPE family protein PPE44): located in, EXP PMID:28743081
- pstS1: located in, EXP PMID:1612766; located in, EXP PMID:25359607
- PPE32 (PPE family protein PPE32): located in, EXP PMID:24525621
- dnaK: located in, EXP PMID:19470749
- groEL2: located in, EXP PMID:20633027; located in, EXP PMID:19470749
- PPE41: located in, EXP PMID:22340629; located in, EXP PMID:17076665
- PE9 (PE family protein PE9): located in, EXP PMID:26851205
- lprG: located in, EXP PMID:25041568
- PPE68: located in, EXP PMID:24467650
- PE_PGRS33: located in, EXP PMID:18028308; located in, EXP PMID:18957600; located in, EXP PMID:15101979
- PPE17 (PPE family protein PPE17): located in, EXP PMID:23469198
- PE35: located in, EXP PMID:24467650
- dsbA (Disulfide oxidase DsbA): located in, IDA PMID:18539140
- PE_PGRS11: located in, EXP PMID:20558725
- PPE18 (PPE family protein PPE18): located in, EXP PMID:19880448
- PE15: located in, EXP PMID:23284742
- lprI (Lipoprotein LprI): located in, EXP PMID:26589796
- PE_PGRS61 (PE-PGRS family protein PE_PGRS61): located in, EXP PMID:27483162
- PE_PGRS29 (Ubiquitin-binding protein Rv1468c): located in, EXP PMID:31036822
- glcB: located in, IDA PMID:16677310
- cpnT: located in, EXP PMID:24753609
- mycP1: located in, IDA PMID:12366866
- PPE60 (PPE family protein PPE60): located in, EXP PMID:29739853
- eno: located in, EXP PMID:27569900
- cut2: located in, EXP PMID:21594640
- lipY: located in, EXP PMID:17938218; located in, EXP PMID:21471225; located in, EXP PMID:31662454
- PPE34 (PPE family protein PPE34): located in, EXP PMID:11800581
- lipC: located in, EXP PMID:22038913
- apa (Alanine and proline-rich secreted protein Apa): located in, EXP PMID:25359607
- PE_PGRS47 (PE-PGRS family protein PE_PGRS47): located in, EXP PMID:27562263

cell tip (cellular component, GO:0051286)
- mmpL3: located in, ISS

chromosome (cellular component, GO:0005694)
- parB: located in, IDA PMID:18048919
- parA: located in, IDA PMID:18048919

cytoplasm (cellular component, GO:0005737)
- obg: located in, EXP PMID:22578863
- htm (2-heptyl-1-hydroxyquinolin-4(1H)-one methyltransferase): located in, ISS
- umaA (S-adenosylmethionine-dependent methyltransferase UmaA): located in, EXP PMID:23435098
- kdpD: located in, IDA PMID:12581360
- eccA3 (ESX-3 secretion system protein EccA3): located in, ISS
- espG3 (ESX-3 secretion-associated protein EspG3): located in, ISS
- Rv0805: located in, EXP PMID:24970891; located in, EXP PMID:19801656
- glnA2: located in, ISS
- nadB: located in, ISS
- esxA: located in, IDA PMID:7729876
- cut5b: located in, EXP PMID:26177502
- ahpC: located in, ISS
- espG1 (ESX-1 secretion-associated protein EspG1): located in, ISS
- devS: located in, IC PMID:17600145
- glyQS: located in, TAS PMID:7961834
- cgoX (Coproporphyrinogen III oxidase): located in, ISS
- espG2 (ESX-2 secretion-associated protein EspG2): located in, ISS
- phoU2: located in, ISS
- Rv1152 (HTH-type transcriptional regulator Rv1152): located in, EXP PMID:27349953
- eccA5 (ESX-5 secretion system protein EccA5): located in, ISS
- pspA (PspA protein): located in, EXP PMID:27002134
- hemW: located in, ISS
- dao: located in, ISS
- mihF (Integration host factor): located in, EXP PMID:30242166
- rne (Ribonuclease E): located in, EXP PMID:35521527
- sapM: located in, TAS
- pknI: located in, EXP PMID:16256441
- whiB3: located in, ISS
- virR (Vesiculogenesis and immune response regulator): located in, EXP PMID:31285241
- tlyA: located in, EXP PMID:20854656
- dnaN: located in, ISS
- glcB: located in, IDA PMID:16677310
- espG5 (ESX-5 secretion-associated protein EspG5): located in, ISS
- lipN: located in, EXP PMID:26212120
- Rv2573: located in, ISS
- Rv3398c: located in, EXP PMID:15060088
- RVBD_2466c (Thioredoxin-like reductase Rv2466c): located in, EXP PMID:24877756
- lipY: located in, EXP PMID:29986895

cytosol (cellular component, GO:0005829)
- devR: located in, IDA PMID:10970762
- katG: located in, IDA PMID:11967065; located in, TAS
- glnA1: located in, IDA PMID:7937767
- trxA: located in, TAS
- kasA: located in, IDA PMID:12023885
- ahpE: located in, TAS
- fadD28: located in, TAS
- otsB: located in, TAS
- mscR: located in, TAS
- aroK: located in, TAS
- tpx: located in, TAS
- mec: located in, TAS
- panD: located in, IDA PMID:17001646
- htm: located in, IDA PMID:11583850
- arfA: located in, IDA PMID:11967065
- Rv1410c: located in, TAS
- ndkA: located in, TAS
- esxG: located in, TAS
- pknG: located in, IDA PMID:15186418
- espK: located in, IDA PMID:17676952
- dlaT: located in, TAS
- ptpA: located in, TAS
- cysK1: located in, TAS
- mshA: located in, TAS
- esxA: located in, TAS
- Rv3654c (Apoptosis inhibitor Rv3654c): located in, TAS
- aroG: located in, TAS
- rpoZ (DNA-directed RNA polymerase subunit omega): located in, TAS
- cysO (Sulfur carrier protein CysO): located in, TAS
- sir: located in, TAS
- papA5: located in, TAS
- Rv3364c (Serine protease inhibitor Rv3364c): located in, TAS
- ino1: located in, TAS
- ahpC: located in, TAS
- fadD26: located in, TAS
- metB: located in, TAS
- aldR (HTH-type transcriptional regulator AldR): located in, TAS
- rpoB: located in, TAS
- fgd1: located in, TAS
- glyQS: located in, IDA; located in, TAS
- ahpD: located in, TAS
- pknF: located in, IDA PMID:11496007
- treY: located in, TAS
- treZ: located in, TAS
- aroQ: located in, TAS
- moeZ: located in, TAS
- aroB: located in, TAS
- lpdC: located in, TAS
- lprG: located in, TAS
- aroA: located in, TAS
- bfrB: located in, TAS
- secA2: located in, TAS
- cysD (Sulfate adenylyltransferase subunit 2): located in, TAS
- mshC: located in, TAS
- mca: located in, TAS
- msrA: located in, TAS
- sodB: located in, TAS
- Rv1086: located in, IDA PMID:10816587; located in, IDA PMID:11004176
- bfr (Bacterioferritin BfrA): located in, TAS
- sapM: located in, TAS
- pknI: located in, IDA PMID:16256441
- rpoC (DNA-directed RNA polymerase subunit beta'): located in, TAS
- espR: located in, IDA PMID:18685700
- treS: located in, TAS
- Rv3655c (Apoptosis inhibitor Rv3655c): located in, TAS
- cysM: located in, TAS
- adk: located in, IDA PMID:12793861
- aroC: located in, TAS
- rpoA (DNA-directed RNA polymerase subunit alpha): located in, TAS
- Rv1106c: located in, IDA PMID:17630785
- mtr: located in, TAS
- cyp51: located in, IDA PMID:9756611
- hisN: located in, TAS
- cpnT: located in, TAS
- cysNC: located in, TAS
- PPE2 (PPE family protein PPE2): located in, TAS
- trxB: located in, TAS
- pks5 (Mycocerosic acid synthase-like polyketide synthase): located in, TAS
- otsA: located in, TAS
- mshD: located in, TAS
- cysK2: located in, TAS
- cysE: located in, TAS
- eis: located in, TAS
- glbN: located in, TAS
- esxH: located in, TAS
- uppS: located in, IDA PMID:10816587
- cysH: located in, TAS
- fdxA: located in, TAS

encapsulin nanocompartment (cellular component, GO:0140737)
- dyp: located in, IDA PMID:24855650
- bfrB: located in, EXP PMID:24855650
- folB: located in, EXP PMID:24855650
- Rv1762c (Encapsulin nanocompartment protein Rv1762c): located in, IDA PMID:34751132
- enc (Type 1 encapsulin shell protein): located in, IDA PMID:24855650

extracellular exosome (cellular component, GO:0070062)
- glyQS: located in, EXP PMID:19837982; located in, EXP PMID:20458337; located in, EXP PMID:22030351
